# Broad metatarsal

Organism: Homo sapiens
Source: DisGeNET, all sources
Class: Finding

Score 0.1 to 0.3 (7):
FBN1, FGFR1, FGFR2, MMP2, NPR2, ADAMTS10, RAB33B

UMLS: C1842231
